Organism: Homo sapiens
Source: miEAA, miRWalk GO mature

microRNAs (40):
hsa-let-7a-5p, hsa-let-7b-5p, hsa-let-7c-5p, hsa-miR-1-3p, hsa-miR-10a-5p, hsa-miR-1229-3p, hsa-miR-128-3p, hsa-miR-129-2-3p, hsa-miR-1301-3p, hsa-miR-132-3p, hsa-miR-155-5p, hsa-miR-16-5p, hsa-miR-17-5p, hsa-miR-183-5p, hsa-miR-18a-3p, hsa-miR-18a-5p, hsa-miR-193a-3p, hsa-miR-193b-3p, hsa-miR-197-3p, hsa-miR-20a-5p, hsa-miR-26a-5p, hsa-miR-26b-5p, hsa-miR-28-3p, hsa-miR-30a-5p, hsa-miR-320a-3p,
hsa-miR-324-5p, hsa-miR-331-3p, hsa-miR-342-3p, hsa-miR-34a-5p, hsa-miR-455-3p, hsa-miR-484, hsa-miR-503-5p, hsa-miR-615-3p, hsa-miR-744-5p, hsa-miR-769-3p, hsa-miR-769-5p, hsa-miR-877-5p, hsa-miR-92a-3p, hsa-miR-93-3p, hsa-miR-93-5p

microRNA set: GO0016180 snrna processing
